protein-conformation
Homo sapiens, Harmonizome dataset Phosphosite Textmining Biological Term Annotations

Set type: biological term
Association: protein-biological term associations by occurrence of biological term in abstracts of publications describing phosphosite on protein
Measurement: association by text-mining

Genes (303):
AANAT, ABL1, ABL2, ACACA, ACD, ACHE, ACP1, ADCY6, ADORA2A, ADRA2A, ADRB2, AGER, AKT1, APC, APLP2, APP, AR, ARHGAP22, ARHGDIA, ARPC5, ASIC1, ATM, ATP1A1, ATP4A, ATP7A,
ATP7B, ATXN1, AURKA, AVPR2, BAK1, BAX, BCL2, BCR, BDKRB2, BECN1, BRIP1, BTK, BUB1B, C3, CAD, CALD1, CALM1, CAMK2A, CBL, CBLB, CCR7, CD247, CD36, CD4, CDC20,
CDC25B, CDC25C, CDC37, CDCA8, CDH1, CDK2, CDK4, CDK5, CDK7, CDK9, CDKN2D, CEBPB, CENPA, CGB3, CHEK2, CNN1, COX5B, CREB1, CRK, CRKL, CRYAB, CSF1R, CSK, CSNK1E, CSNK2A1,
CTDP1, CTNNB1, CTTN, CYCS, DCK, DCLRE1C, DLGAP1, DMTN, DNM1, DOK1, DPYSL2, DRD1, DRD2, DRG1, DYNLL1, DYRK1A, ECT2, EFNB2, EGFR, EIF2AK2, EIF2S1, EIF4EBP1, EPM2A, EPOR, ERBB2,
ESPL1, ESR1, ESR2, ETS1, EZR, F3, FABP4, FER, FGF10, FGR, FHIT, FYN, G6PC1, GABRG2, GCK, GJA1, GNB1, GPI, GPSM2, GRIA1, GRIN1, GRK1, GSK3A, GSK3B, GSTP1,
H3C1, HCK, HCLS1, HCRTR1, HDAC8, HEXIM1, HMGA2, HMGB1, HMGCR, HNRNPA1, HNRNPD, HRAS, HRH1, HSPA5, HSPB1, IFNAR1, IGF1R, IL2RB, IL6ST, INSR, IQGAP1, IRAK1, IRAK4, IRF3, IRF7,
IRS1, ITCH, ITGAL, ITGB1, ITGB2, ITGB3, ITGB4, ITGB7, ITPR1, JAK3, KCNA4, KCNJ1, KIDINS220, KIF20B, KRT18, LASP1, LAT, LCK, LGALS3, LPO, LRRK2, LTB4R, MAD2L1, MAOA, MAP3K5,
MAPK1, MAPK14, MAPK3, MAPT, MC1R, MDM2, MET, MIP, MKLN1, MOK, MYB, MYH14, MYH9, NCF1, NCOA6, NEK6, NFATC2, NFKB1, NFKBIA, NKX2-1, NLRC4, NOS3, NPY1R, NR5A1, NRGN,
NTRK1, NUCLEOLIN, OGT, OPRD1, OTUD5, PAH, PAK1, PAK2, PAK3, PDCD4, PDE4D, PDE5A, PDGFRB, PDHA1, PGM1, PGR, PIK3R1, PIM1, PIN1, PIP5K1C, PITPNA, PKLR, PLA2G4A, PLCG1, PLIN1,
PLN, POLR2A, PPARG, PPP1R14A, PPP1R1B, PPP1R3A, PRKAA1, PRKAB1, PRKACA, PRKCB, PRKCD, PRKCH, PRKCI, PRKCQ, PRKD1, PRL, PTK2, PTK6, PTPN11, PTPN7, PTPRA, RAD52, RAP1B, RASGRP3, RB1,
RBL1, RET, RPA2, RPS6, RPS6KA3, RPS6KB1, RYR2, SCN1B, SDC4, SIAH2, SIPA1L1, SLC12A2, SLC14A2, SLC25A4, SLC2A4, SLC5A6, SLC6A3, SLC6A4, SMAD2, SNCA, SPRY2, SRC, SRF, SSTR5, STAR,
STAT3, STAT5A, STAT5B, STING1, STK16, STK39, STMN1, STXBP1, SUB1, SYN1, SYN2, TARDBP, TBX21, TCAP, TEK, TH, TNNI3, TP53, TPGS1, TRPC4, TTC5, TTK, TTN, TUBA1C, TYMS,
VCL, VTN, YWHAZ
